# transcription coactivator activity (GO:0003713)

Organism: Caenorhabditis elegans
Source: WormEnrichr library GO Molecular Function GeneRIF Predicted zscore
Set type: genes predicted for the term from their co-expression with genes already linked to it

Genes (200):
adr-1, afd-1, ain-2, alg-2, arrd-1, arrd-4, attf-2, atz-1, bath-9, baz-2, bed-2, bet-1, bet-2, C05A9.2, C05D9.7, C06B8.7, C06E1.1, C07D10.5, C16H3.3, C35E7.5, C39B5.2, C52B9.8, cam-1, casc-3, cav-1,
cbp-1, cdc-14, cdc-25.2, cdh-4, cec-1, cec-8, ced-11, ceh-20, ceh-27, ceh-86, cfz-2, chd-3, chd-7, chdp-1, cht-1, citk-1, clec-78, cnt-2, coh-1, crb-1, csk-1, cst-1, cyd-1, ddr-2, dgn-1,
die-1, din-1, dip-2, dlg-1, dot-1.1, dpy-21, dpy-22, dpy-27, E02D9.1, ebax-1, EEED8.15, efn-4, egl-27, elt-1, epc-1, epg-7, exc-4, eya-1, F09C8.2, F13C5.2, F14B4.1, F31A3.5, F33E2.5, F33H2.3, F44F1.6,
F46H5.4, F52G3.1, F53B3.5, F53H1.4, F54D5.5, F59C12.3, fbxc-40, fbxc-51, flcn-1, fox-1, fust-1, gei-4, gei-8, grdn-1, gsp-2, hbl-1, hcp-6, hil-3, his-24, his-72, hlh-2, hmg-1.1, hmg-11, hmp-1, hmr-1,
hrpa-1, hrpr-1, hsp-3, htz-1, igcm-3, inx-2, inx-3, irx-1, K10C3.4, kal-1, klp-20, lam-1, lam-2, lam-3, ldb-1, let-19, let-418, let-526, lgl-1, lin-17, lin-40, lin-66, lron-11, mab-20, mbk-2,
mcd-1, mec-8, mel-11, mig-10, mig-13, mig-15, mig-38, mnp-1, nono-1, nova-1, nra-3, nsy-1, nurf-1, osg-1, pbrm-1, pha-4, pis-1, pkn-1, pop-1, pqn-41, pqn-80, pqn-87, ptrn-1, pxd-1, pygo-1,
R02D5.1, R09E10.5, R11G1.7, rho-1, rnst-2, sam-10, sax-3, sdn-1, set-16, set-19, set-26, sex-1, skr-21, snrp-200, spat-3, spc-1, spdl-1, src-1, ssl-1, sto-1, sup-26, sup-37, swsn-1, swsn-3, swsn-4,
swsn-7, syd-2, syg-2, T09B4.5, T22B7.4, T23C6.4, T24B8.3, T26C12.3, tam-1, tcl-2, ten-1, top-2, tres-1, ubc-3, unc-84, vab-1, wnk-1, xnp-1, Y39G10AR.11, Y49A10A.2, Y75B8A.6, Y82E9BR.17, zfp-1, zip-7, ZK1053.4
